Relations of Homo sapiens GPR87 in MSigDB transcription factor motif sets, through Pathway Commons

GPR87 has its expression controlled by CDC5L; ETS2; HNF1A; JUN; TCF3; ZEB1.